abnormal determination of left/right symmetry
Xenopus laevis, Xenbase phenotype annotations

Abnormal determination of left/right symmetry.

Identifier: XPO:0131722

Genes whose perturbation gives this phenotype (13):
- zic3.L (Zic family member 3 L homeolog): morpholino injection PMID:22285814
- zic3.S (Zic family member 3 S homeolog): morpholino injection PMID:22285814
- bicc1.S (BicC family RNA binding protein 1 S homeolog): morpholino injection PMID:34531379
- dicer1.L (dicer 1, ribonuclease III L homeolog): morpholino injection PMID:34531379
- pitx3.L (paired like homeodomain 3 L homeolog): morpholino injection PMID:28598520
- dand5.L (DAN domain family member 5, BMP antagonist L homeolog): morpholino injection PMID:34531379
- dand5.S (DAN domain family member 5, BMP antagonist S homeolog): morpholino injection PMID:34531379
- ctnnb1.L (catenin beta 1 L homeolog): mRNA injection PMID:28190730
- pitx3.S (paired like homeodomain 3 S homeolog): morpholino injection PMID:28598520
- dicer1.S (dicer 1, ribonuclease III S homeolog): morpholino injection PMID:34531379
- ctnnb1.S (catenin beta 1 S homeolog): mRNA injection PMID:28190730
- gdf3.S (growth differentiation factor 3 S homeolog): morpholino injection PMID:34531379
- bicc1.L (BicC family RNA binding protein 1 L homeolog): morpholino injection PMID:34531379
